female stress incontinence
Rattus norvegicus, Rat Genome Database disease ontology annotations

Identifier: DOID:724
Synonyms: female urinary stress incontinence
Parent terms: is a bladder disease; is a Urinary Incontinence, Stress
Evidence codes: IEP expression pattern

Genes annotated directly (1):
- Rgs2 (regulator of G-protein signaling 2): IEP PMID:18372098
